chondroitin hydrolase activity
Canis lupus familiaris, Gene Ontology annotations

Catalysis of the hydrolysis of hexosaminic linkages in chondroitin, a linear polymer structure composed of the repeating disaccharide unit [->4)-D-glucuronic acid-(1->3)-N-acetyl-D-galactosamine-(1-], also written as [->4GlcUA1->3GalNAc1-].

Identifier: GO:0052757
Synonyms: chondroitin endo-beta-galactosaminidase activity
Parent terms: is a endogalactosaminidase activity
Aspect: molecular function
Evidence codes: IEA electronic annotation

Genes annotated directly (1):
- HYAL4 (hyaluronidase 4): enables, IEA
